KCNK10
Homo sapiens, miEAA, miRTarBase mature

microRNAs (43):
hsa-let-7f-2-3p, hsa-miR-1185-1-3p, hsa-miR-1185-2-3p, hsa-miR-1284, hsa-miR-186-3p, hsa-miR-1910-5p, hsa-miR-1913, hsa-miR-210-3p, hsa-miR-3173-5p, hsa-miR-3189-5p, hsa-miR-324-3p, hsa-miR-3609, hsa-miR-4264, hsa-miR-455-3p, hsa-miR-4758-3p, hsa-miR-520g-3p, hsa-miR-520h, hsa-miR-548ac, hsa-miR-548ae-3p, hsa-miR-548ah-3p, hsa-miR-548ah-5p, hsa-miR-548aj-3p, hsa-miR-548am-3p, hsa-miR-548aq-3p, hsa-miR-548bb-3p,
hsa-miR-548d-3p, hsa-miR-548h-3p, hsa-miR-548j-3p, hsa-miR-548x-3p, hsa-miR-548z, hsa-miR-5699-5p, hsa-miR-574-3p, hsa-miR-574-5p, hsa-miR-603, hsa-miR-654-3p, hsa-miR-6752-3p, hsa-miR-6779-3p, hsa-miR-6793-3p, hsa-miR-6799-3p, hsa-miR-6818-5p, hsa-miR-6856-3p, hsa-miR-6867-5p, hsa-miR-8485
